galactoside 2-alpha-L-fucosyltransferase activity
Canis lupus familiaris, Gene Ontology annotations

Catalysis of the reaction: GDP-L-fucose + beta-D-galactosyl-R = GDP + alpha-L-fucosyl-(1,2)-beta-D-galactosyl-R.

Identifier: GO:0008107
Synonyms: alpha(1,2)-L-fucosyltransferase activity
Parent terms: is a alpha-(1,2)-fucosyltransferase activity
Aspect: molecular function
Evidence codes: IBA biological aspect of ancestor; IEA electronic annotation

Genes annotated directly (2):
- FUT2 (fucosyltransferase 2): enables, IEA; IBA
- FUT2B (fucosyltransferase 2B): enables, IEA; IBA
